GO term: L-methionine N-acyltransferase activity
Species: Escherichia coli K-12
Database: Gene Ontology annotations
Description: Catalysis of the reaction: L-methionine + acetyl-CoA = N-acetyl-L-methionine + coenzyme A + H+.
Identifier: GO:0103045
Parent terms: is a L-amino-acid N-acetyltransferase activity
Aspect: molecular function
Evidence codes: EXP inferred from experiment; IEA electronic annotation

Genes annotated directly (2):
- mnaT (L-amino acid N-acyltransferase): enables, EXP PMID:27941785; IEA
- yhhY (N-acetyltransferase YhhY): enables, EXP PMID:27941785; IEA
